Organism: Homo sapiens
Source: Orphanet rare diseases and associated genes

Associated genes (1):
- DNA2 (DNA replication helicase/nuclease 2): disease-causing germline mutation(s), PMID:37055165

Disease: Rothmund-Thomson syndrome type 4
Identifier: ORPHA:715635
Parent terms: is a Rothmund-Thomson syndrome
